CARD domain binding
Rattus norvegicus, Gene Ontology annotations

Binding to a CARD (N-terminal caspase recruitment) domain, a protein-protein interaction domain that belongs to the death domain-fold superfamily. These protein molecule families are similar in structure with each consisting of six or seven anti-parallel alpha-helices that form highly specific homophilic interactions between signaling partners. CARD exists in the N-terminal prodomains of several caspases and in apoptosis-regulatory proteins and mediates the assembly of CARD-containing proteins that participate in activation or suppression of CARD carrying members of the caspase family.

Identifier: GO:0050700
Parent terms: is a protein domain specific binding
Aspect: molecular function
Evidence codes: IEA electronic annotation; ISO sequence orthology

Genes annotated directly: enables, ISO (4):
Casp4, Irgm, Casp1, Mavs

Genes annotated directly: enables, IEA; ISO (7):
- Nod1 (nucleotide-binding oligomerization domain containing 1)
- Card14 (caspase recruitment domain family, member 14)
- Card11 (caspase recruitment domain family, member 11)
- Ripk2 (receptor-interacting serine-threonine kinase 2)
- Nod2 (nucleotide-binding oligomerization domain containing 2)
- Bcl10 (BCL10, immune signaling adaptor)
- Card9 (caspase recruitment domain family, member 9)
